BEN domain
Homo sapiens, Enrichr library InterPro Domains 2019

Set type: genes whose proteins contain a domain or belong to a family
Resource: https://www.ebi.ac.uk/interpro/

Genes (9):
BEND4, BEND6, BEND7, BANP, BEND3, BEND2, NACC2, NACC1, BEND5
